positive regulation of leukocyte adhesion to arterial endothelial cell (GO:1904999)
Mus musculus, miEAA, GO Annotations indirect mature

microRNAs (5):
- mmu-miR-351-5p
- mmu-miR-19a-3p
- mmu-miR-296-3p
- mmu-miR-298-5p
- mmu-miR-125b-5p
